Lsp1 complex (LSP1)
Drosophila melanogaster, FlyBase gene groups

Identifier: FBgg0001781

Members (3):
- Lsp1alpha (Larval serum protein 1 alpha)
- Lsp1beta (Larval serum protein 1 beta)
- Lsp1gamma (Larval serum protein 1 gamma)
